regulation of GTPase activity (GO:0043087)
Caenorhabditis elegans, WormEnrichr library GO Biological Process 2018

Set type: genes annotated to a Gene Ontology biological process

Genes (21):
- cgef-1 (DH domain-containing protein)
- chin-1 (Chimerin 2)
- cyk-4 (Rac GTPase-activating protein 1)
- eat-16 (RGS domain-containing protein;Regulator of G-protein signaling 7)
- ect-2 (Protein ECT2)
- npp-20 (Protein SEC13 homolog)
- pac-1 (GTPase-activating protein pac-1;PH domain-containing protein;Rho-GAP domain-containing protein)
- plx-1 (Sema domain-containing protein)
- plx-2 (Plexin-2)
- R06F6.8 (Guanine nucleotide exchange factor subunit R06F6.8)
- rabx-5 (Rab5 GDP/GTP exchange factor)
- rbg-1 (Rab3 GTPase-activating protein catalytic subunit)
- rbg-2 (Rab3 GTPase-activating protein regulatory subunit)
- rga-1 (Rho GTPase-activating protein 68F;Rho-GAP domain-containing protein)
- rme-6 (Receptor-mediated endocytosis protein 6)
- rrc-1 (GTPase-activating protein rrc-1)
- srgp-1 (Rho-GAP domain-containing protein)
- swan-1 (WD_REPEATS_REGION domain-containing protein)
- tag-325 (Rho-GAP domain-containing protein;WW domain-containing protein tag-325)
- tbc-2 (PH domain-containing protein)
- tiam-1 (DH domain-containing protein)
